Gene list: Acute Schizophrenia
Species: Homo sapiens
Database: Harmonizome dataset DisGeNET Gene-Disease Associations
Link: https://www.disgenet.org/browser/0/1/0/C0857501
Set type: disease
Association: gene-disease associations curated from genetic association studies
Measurement: genetic association by data aggregation from genome-wide association and other genetic association studies

Genes (9):
DRD2, IFNG, S100B, PDE10A, CKB, BDNF, FGA, AVP, TPI1
